# hydrogen peroxide biosynthetic process

Organism: Dictyostelium discoideum
Source: Gene Ontology annotations
Aspect: biological process
Evidence codes: ISS sequence or structural similarity

The chemical reactions and pathways resulting in the formation of hydrogen peroxide (H2O2), a potentially harmful byproduct of aerobic cellular respiration which can cause damage to DNA.

Genes annotated directly (1):
- DDB_G0289993 (acyl-CoA oxidase): involved in, ISS

Identifier: GO:0050665
Synonyms: H2O2 biosynthetic process; hydrogen peroxide anabolism; hydrogen peroxide biosynthesis; hydrogen peroxide formation; hydrogen peroxide generation; hydrogen peroxide synthesis
Parent terms: is a hydrogen peroxide metabolic process; is a reactive oxygen species biosynthetic process
